Organism: Homo sapiens
Source: Harmonizome dataset GO Biological Process Annotations 2015
Set type: biological process

Genes (21):
ATP2B4, CAV1, CAV3, CNR1, CNR2, CYP27B1, DAOA, DRD5, GFI1, GLA, GZMA, HDAC6, HP, IL13, INS, LRRK2, MT3, NFKB1, NOSIP, OXA1L, SNCA

Set: negative regulation of oxidoreductase activity
Any process that stops or reduces the rate of oxidoreductase activity, the catalysis of an oxidation-reduction (redox) reaction, a reversible chemical reaction in which the oxidation state of an atom or atoms within a molecule is altered. (Gene Ontology, GO_0051354)
Link: http://amigo.geneontology.org/amigo/term/GO:0051354
